Organism: Homo sapiens
Source: MSigDB 2026.2.Hs, GO biological process

Members (7):
- DHFR2 (dihydrofolate reductase 2)
- TK1 (thymidine kinase 1)
- UCKL1 (uridine-cytidine kinase 1 like 1)
- TK2 (thymidine kinase 2)
- DTYMK (deoxythymidylate kinase)
- CDA (cytidine deaminase)
- CAD (carbamoyl-phosphate synthetase 2, aspartate transcarbamylase, and dihydroorotase)

Set: GOBP_PYRIMIDINE_NUCLEOSIDE_BIOSYNTHETIC_PROCESS
pyrimidine nucleoside biosynthetic process
Exact source: GO:0046134
